# ZNF221 (zinc finger protein 221)

Organism: Homo sapiens
Source: ChEA3, GTEx co-expression library
Content: the 300 genes whose expression follows the factor's most closely across GTEx samples

Co-expressed genes (300):
ZNF283, ZNF225, ZNF625, ZSCAN20, POMK, ZSCAN23, CHAMP1, MED1, ZNF45, PAXIP1-AS2, KIAA1586, KLHL9, PUS7L, LINC00630, POP1, TRIM44, ZFP82, ZNF84, ZNF699, ZIK1, RAB3GAP2, PGBD4, ZNF501, ALG10B, ZNF354C,
MTBP, ZNF670-ZNF695, ZNF28, ZNF132, SPIN3, MTX3, BAZ1B, ZNF286B, ALG11, EIF2AK4, ZFP30, ZSCAN12, ZNF112, ZNF623, MBTPS2, INTS2, ZNF790, ZNF155, ZNF286A, GTF2H3, FANCB, ICE1, TRPM7, DSCC1, IGF2BP3,
SLX4IP, PCDHGA11, ZNF322, ZNF224, REV3L, FAM156B, MGAT2, ASCC3, TAF1A, ALG10, ANAPC1, CFL1P1, USP45, DHX33, AASDH, FBXO22, UTP23, ZFP69B, ZNF337, NANP, POLH, PRIMPOL, SPIN2A, CASP8AP2, ZNF484,
PPAT, POGLUT2, GOPC, RAD50, TYW3, ZNF724, TAF2, SOCS5, FKBP14, SP2-AS1, LNCTAM34A, ULBP1, LINC00449, YY2, ZFP37, SMG8, CDC23, ZNF573, ZNF461, PCDHGB4, ANKRD33B, BRIX1, ZNF260, ZNF234, PURPL,
DUSP12, RECQL, SLC9A7, PRKDC, PCDHGA6, RIMOC1, STAT1, ZNF614, CYP7B1, ZNF337-AS1, PHAX, FKTN, EDA2R, SART3, ZNF665, ZNF816, VIRMA, MTDH, OBI1, ZNF347, PCDHGA7, TAS2R31, ZNF567, METTL18, SLC16A1-AS1,
FAM133B, EMC1, EPRS1, ZNF268, HCG25, ZNF175, ZNF850, GNPDA2, ZNF845, TMX3, METTL15, CYB5R5, KTI12, MIR34AHG, ZNF566, FERRY3, TRIO, ZNF37A, ZNF669, GCC2-AS1, SIKE1, ZNF530, USP34, EXO5, ZC3HAV1L,
STARD4-AS1, NKAPD1, IPO9, RPL7L1, ZBTB38, FBXO5, STAM-DT, TNPO1, RPAP2, LCMT2, ZMAT3, SKP2, PDP2, TRAM2, ZNF235, SRR, ZNF696, ANKRD28, PAXIP1, RUMY2, BIVM, SLC35B4, PCDHGB3, GPR180, ZNF287,
LINC00471, FAM66B, SRGAP2C, USP48, ZNF527, SKIC3, RAD54B, ZNF549, BDP1, DIRC1, TAS2R4, DNAJC9, ZNF773, RUMY1, TARS1, MTERF1, PCDH18, LINC01775, ZNF547, GPR176, PGBD1, TNFSF4, BRCA2, NCR3LG1, ZNF32-AS2,
DIS3, UBXN7, TAF1B, C4orf46, TMCC1-DT, ZNF597, DCLRE1A, ZNF785, ZNF529-AS1, SRSF10, PCDHGA4, CHEK1, ETAA1, TRIM32, BBS7, MBD5, FIGNL1, NUDT6, ZNF702P, GUSBP5, ZNF557, HEATR1, NF1, SUPT16H, COL6A3,
CENPBD1P, GSTCD, ZNF382, GLMN, ZNF805, ZNF134, TIGD6, LRRC40, MCM3AP-AS1, ABCE1, ZKSCAN8P1, ZCCHC9, ZBTB12, FAM218A, HEATR6, PURA, DSEL, WDHD1, EFR3A, CHD9, ZNF570, SSB, SMARCAD1, EIF2AK2, DDX6,
CALU, POLR1F, CIP2A, RECK, GAS6-DT, MB21D2, ZNF568, SLC35B2, HDX, ZNF420, SEPTIN11, SMC2, ZNF585A, SASS6, ATAD5, HCG11, ZNF674, PAPPA, SMCR8, SLC7A6OS, WDR76, POLK, WDR89, TAS2R10, TRIM56,
CDC27, HTR7P1, ZNF619, ZNF582, ZNF197, GTF2H2C, ERCC8, UGDH-AS1, RIOK2, IFIT5, TAS2R19, STX18-AS1, TCP11L1, ARSK, ZNF695, THOC2, TMSB15B, DNAJC13, TRMT61B, ZNF77, API5, MIR199A2, LRRC58, WDCP, CENPI
